GO term: protein folding
Species: Nakaseomyces glabratus CBS 138
Database: Gene Ontology annotations
Description: The process of assisting in the covalent and noncovalent assembly of single chain polypeptides or multisubunit complexes into the correct tertiary structure.
Identifier: GO:0006457
Parent terms: is a cellular process; part of protein maturation
Child terms with annotated genes: protein folding in endoplasmic reticulum (1); protein refolding (2)
Aspect: biological process
Evidence codes: IEA electronic annotation

Genes annotated directly: acts upstream of or within, IEA (23):
CAGL0E00913g, CAGL0F03729g, CAGL0G06908g, CAGL0G08272g, CAGL0I01298g, CAGL0I01496g, CAGL0I03322g, CAGL0J04224g, CAGL0J06006g, CAGL0J10296g, CAGL0K01177g, CAGL0K07700g, CAGL0L00385g, CAGL0L02387g, CAGL0L12276g, CAGL0M08030g, CCT8, CPR1, CPR5, CPR6, HSP60, MGE1, YDJ1

Further genes annotated to more specific terms (3):
- CAGL0H06919g
- CAGL0I04598g
- CAGL0G03883g
